# cytokinesis variant emb

Organism: Caenorhabditis elegans
Source: WormBase phenotype annotations

Any variation that disrupts the cytoplasmic division of a cell during embryonic development compared to control.

Genes whose perturbation gives this phenotype (59):
- act-1 (Actin-1): (RNAi) WBPaper00025054
- act-2 (Actin-2): (RNAi) WBPaper00025054
- act-3 (Actin-3): (RNAi) WBPaper00025054
- act-4 (Actin;Actin-4): (RNAi) WBPaper00025054
- car-1 (Protein LSM14 homolog car-1): (RNAi) WBPaper00004402; (RNAi) WBPaper00026857
- cdc-42 (Cell division control protein 42 homolog): (RNAi) WBPaper00004654
- csc-1 (Chromosome segregation and cytokinesis defective protein 1): (RNAi) WBPaper00005872
- csn-1 (COP9 signalosome complex subunit 1): (RNAi) WBPaper00025054; (RNAi) WBPaper00005914
- csn-2 (COP9 signalosome complex subunit 2): (RNAi) WBPaper00025054; (RNAi) WBPaper00005914
- csn-3 (COP9 signalosome complex subunit 3): (RNAi) WBPaper00005914
- csn-4 (COP9 signalosome complex subunit 4): (RNAi) WBPaper00005914
- csn-5 (COP9 signalosome complex subunit 5): (RNAi) WBPaper00005914
- csn-6 (COP9 signalosome complex subunit 6): (RNAi) WBPaper00005914
- cyk-1 (WAPL domain-containing protein): (allele) WBPaper00003469; (RNAi) WBPaper00025054
- cyk-3 (Ubiquitin carboxyl-terminal hydrolase cyk-3): (allele) WBPaper00003469
- cyk-4 (Rac GTPase-activating protein 1): (allele) WBPaper00040200; (RNAi) WBPaper00025054; (RNAi) WBPaper00026774
- cyk-7 (Cytokinesis defective protein 7): (RNAi) WBPaper00038381
- dct-11 (DAF-16/FOXO Controlled, germline Tumor affecting): (RNAi) WBPaper00025054
- dhc-1 (Dynein heavy chain, cytoplasmic): (allele) WBPaper00024189; (RNAi) WBPaper00025116
- ect-2 (Protein ECT2): (RNAi) WBPaper00025054; (RNAi) WBPaper00026774
- ego-1 (RNA-directed RNA polymerase): (RNAi) WBPaper00004402
- evl-20 (ADP-ribosylation factor-like protein 2): (RNAi) WBPaper00005256
- gna-2 (glucosamine-phosphate N-acetyltransferase): (RNAi) WBPaper00004402
- gsp-2 (Serine/threonine-protein phosphatase PP1-beta): (RNAi) WBPaper00005980
- icp-1 (Inner centromere protein ARK-binding domain-containing protein): (RNAi) WBPaper00004402
- K08E3.11 (ncRNA): (RNAi) WBPaper00025054
- klp-7 (Kinesin-like protein): (RNAi) WBPaper00026732
- let-92 (Serine/threonine-protein phosphatase 2A catalytic subunit): (RNAi) WBPaper00006430
- lev-11 (Levamisole resistant protein 11;Tropomyosin;Tropomyosin isoforms a/b/d/f;Tropomyosin isoforms c/e): (RNAi) WBPaper00013408
- lin-30: (allele) WB:WBVar00144384
- mbk-2 (Dual specificity tyrosine-phosphorylation-regulated kinase mbk-2): (RNAi) WBPaper00006085
- mei-1 (Meiotic spindle formation protein mei-1): (RNAi) WBPaper00006085
- mei-2 (Meiotic spindle formation protein 2): (RNAi) WBPaper00006085
- mir-8205 (ncRNA): (RNAi) WBPaper00050047
- mlc-4 (Myosin regulatory light chain): (RNAi) WBPaper00025054
- ostd-1 (Dolichyl-diphosphooligosaccharide--protein glycosyltransferase subunit 2): (RNAi) WBPaper00026630
- pat-10 (EF-hand domain-containing protein): (RNAi) WBPaper00013408
- pdr-1 (E3 ubiquitin-protein ligase parkin;RBR-type E3 ubiquitin transferase;Ubiquitin-like domain-containing protein): (RNAi) WBPaper00025054
- pfn-1 (Profilin-1): (RNAi) WBPaper00004402; (RNAi) WBPaper00025054
- rab-11.1 (Ras-related protein rab-11.1): (RNAi) WBPaper00028972
- rab-5 (small monomeric GTPase): (RNAi) WBPaper00028972
- ribo-1 (Dolichyl-diphosphooligosaccharide--protein glycosyltransferase subunit 1): (RNAi) WBPaper00026630
- sas-5 (Spindle assembly abnormal protein 5): (RNAi) WBPaper00024973
- spd-1 (Protein regulator of cytokinesis 1): (allele) WBPaper00003120; (RNAi) WBPaper00031431
- spk-1 (Serine/threonine-protein kinase spk-1): (RNAi) WBPaper00025054
- sqv-2 (Beta-1,3-galactosyltransferase sqv-2): (RNAi) WBPaper00026630
- sqv-6 (Xylosyltransferase sqv-6;protein xylosyltransferase): (RNAi) WBPaper00026630
- syx-4 (Putative syntaxin-4): (RNAi) WBPaper00003608
- tba-1 (Tubulin alpha chain): (RNAi) WBPaper00013420
- tba-2 (Tubulin alpha-2 chain): (RNAi) WBPaper00013420
- tbg-1 (Tubulin gamma chain): (RNAi) WBPaper00004785
- txdc-9 (Thioredoxin domain-containing protein 9): (RNAi) WBPaper00006406
- ubc-12 (NEDD8-conjugating enzyme ubc-12): (RNAi) WBPaper00025054
- unc-45 (UNC-45/Cro1/She4 central domain-containing protein): (RNAi) WBPaper00024873
- unc-59 (Septin): (allele) WBPaper00050047; (RNAi) WBPaper00050047
- unc-73 (CRAL-TRIO domain-containing protein;DH domain-containing protein;Rho guanine nucleotide exchange factor 26;Triple functional domain protein): (RNAi) WBPaper00026774
- unc-85 (putative histone chaperone asf-1): (allele) WB:WBVar00143989
- zen-4 (Kinesin-like protein): (allele) WBPaper00040200; (RNAi) WBPaper00025054; (RNAi) WBPaper00026732; 1 more
- zyg-1 (putative serine/threonine-protein kinase zyg-1): (allele) WB:WBVar00000348

Further genes annotated to more specific terms (227):
21ur-15248, acs-1, air-1, air-2, ani-1, ani-2, arf-1, arx-1, arx-2, atn-1, atx-2, bbs-4, bir-1, C17G10.13, C29E4.12, C49C8.6, calu-1, capg-2, cdc-14, cdc-25.1, cdc-48.1, cdc-48.2, cdc-6, cdl-1, cdt-1,
ced-10, cgh-1, chc-1, cin-4, cks-1, cnx-1, col-84, copb-1, cpn-1, cpsf-2, cyb-3, cyp-31A2, dli-1, dnc-2, dut-1, dyn-1, ecps-1, eftu-2, eif-3.B, enpl-1, esyt-2, evl-18, F33D11.10, F35A5.8, F56C9.12,
F58A4.6, gck-1, gdi-1, gfat-2, gpr-1, gpr-2, H31G24.1, hars-1, hcp-3, hcp-4, hcp-6, him-10, his-1, his-11, his-15, his-17, his-18, his-19, his-2, his-20, his-21, his-22, his-27, his-28, his-3,
his-31, his-35, his-38, his-39, his-4, his-40, his-44, his-46, his-47, his-48, his-49, his-5, his-50, his-51, his-52, his-53, his-54, his-56, his-57, his-58, his-6, his-60, his-61, his-62, his-63,
his-64, his-65, his-66, his-67, his-68, his-7, his-8, htp-1, ifa-1, ify-1, ima-2, jac-1, K06A5.2, K07C11.11, kel-8, kle-2, klp-12, klp-18, klp-19, knl-1, knl-2, knl-3, let-502, lig-1, lin-5,
lrr-1, M03D4.4, mcm-2, mcm-3, mcm-5, mcm-6, mcm-7, mel-28, mfap-1, mig-2, mig-22, mix-1, mog-5, ndc-80, nmy-2, npp-20, npp-3, npp-9, nud-1, par-2, par-3, par-4, pbs-2, pcn-1, pes-7,
pid-3, plk-1, plst-1, pold-1, pri-1, pri-2, ptr-2, puf-3, puf-5, puf-6, puf-7, pygl-1, R09B5.11, rab-7, rac-2, rack-1, ran-1, ran-3, rfc-1, rfc-3, rfc-4, rfl-1, rga-3, rga-8, rho-1,
rig-4, rme-1, rnr-1, rnr-2, rpa-1, rpb-11, rpn-9, rpt-6, rsa-1, ruvb-2, sas-2, scc-3, scyl-1, sds-22, sec-3, sec-31, sep-1, smc-4, snx-1, spd-2, spd-5, spt-16, sqv-1, sqv-4, sqv-5,
swsn-6, syf-1, T04A8.7, T10B5.3, T24C4.5, tac-1, taf-5, tbb-2, tlk-1, top-2, tor-2, twk-26, unc-44, vrk-1, W02D9.2, W03C9.5, wsp-1, wve-1, Y57A10A.5, Y71H2B.2, Y73B3B.1, Y73B3B.3, ZK1127.5, ZK632.18, zyg-11,
zyg-8, zyg-9

Identifier: WBPhenotype:0001018
Parent terms: is a embryonic lethal; is a cytokinesis variant
Child terms with annotated genes: cytokinesis defective early emb (253)
